neural plate development
Danio rerio, ZFIN single-gene phenotypes, by affected structure or process

The process whose specific outcome is the progression of the neural plate over time, from its formation to the mature structure. The neural plate is a flat, thickened layer of ectodermal cells. The underlying dorsal mesoderm signals the ectodermal cells above it to elongate into columnar neural plate cells. The neural plate subsequently develops into the neural tube, which gives rise to the central nervous system.

Identifier: GO:0001840
Parent terms: is a epithelium development; part of chordate embryonic development
Child terms with annotated genes: neural plate morphogenesis (12)
Aspect: biological process

Genes whose perturbation gives this phenotype (1):
- gmnn (geminin DNA replication inhibitor): (disrupted) AB + MO2-gmnn ZDB-PUB-090330-4

Further genes annotated to more specific terms (12):
- cdh2 (cadherin 2, type 1, N-cadherin (neuronal))
- def6a (DEF6 guanine nucleotide exchange factor a)
- dvl2 (dishevelled segment polarity protein 2)
- dvl3a (dishevelled segment polarity protein 3a)
- grk5 (G protein-coupled receptor kinase 5)
- lrp5 (low density lipoprotein receptor-related protein 5)
- pigp (phosphatidylinositol glycan anchor biosynthesis, class P)
- rnf111 (ring finger protein 111)
- swap70b (switching B cell complex subunit SWAP70b)
- tdgf1 (teratocarcinoma-derived growth factor 1)
- vangl2 (VANGL planar cell polarity protein 2)
- wnt5b (wingless-type MMTV integration site family, member 5b)
